# ribonuclease P RNA binding

Organism: Aspergillus nidulans FGSC A4
Source: Gene Ontology annotations
Aspect: molecular function
Evidence codes: IBA biological aspect of ancestor; IEA electronic annotation

Binding to RNA subunit of ribonuclease P.

Genes annotated directly (2):
- ANIA_00189 (RNase P/RNase MRP complex subunit): enables, IBA; IEA
- ANIA_02437 (Rpp14/Pop5 family protein): enables, IBA

Identifier: GO:0033204
Synonyms: RNase P RNA binding
Parent terms: is a RNA binding
